Gene list: increased skeletal muscle mass
Species: Mus musculus (genes given as human orthologs)
Database: Harmonizome dataset MPO Gene-Phenotype Associations
Description: increase in the physical bulk, or total amount of matter contained within skeletal muscle (Mammalian Phenotype Ontology, MP_0004818)
Link: http://www.informatics.jax.org/searches/Phat.cgi?id=MP:0004818
Set type: phenotype
Association: gene-phenotype associations from phenotyping studies of knockout mice
Measurement: association by various assays depending on phenotype

Genes (15):
- CLCN1 (chloride voltage-gated channel 1)
- DMD (dystrophin)
- DNM2 (dynamin 2)
- FBN2 (fibrillin 2)
- HSPG2 (heparan sulfate proteoglycan 2)
- INHBA (inhibin subunit beta A)
- INHBB (inhibin subunit beta B)
- INPP5K (inositol polyphosphate-5-phosphatase K)
- MSTN (myostatin)
- PCSK1 (proprotein convertase subtilisin/kexin type 1)
- SELENON (selenoprotein N)
- SGCG (sarcoglycan gamma)
- TCF15 (transcription factor 15)
- TRDN (triadin)
- TRIM55 (tripartite motif containing 55)
